# PMC7668614-pone.0242384.s071.xlsx-S14-Li-435-to-1oT-435 Up DN-Gene Symbol

Organism: Homo sapiens
Source: Enrichr library Rummagene signatures
Set type: gene sets mined from supplementary tables of open-access papers
Resource: https://rummagene.com/

Labelled up (248):
ITGA1, SNRNP35, UNC93B1, CDK20, PHLDB2, ACADVL, TF, CHD3, HSPB1, PRPF39, SSBP3, EPN1, NOLC1, SPARC, ERO1A, SEMA3C, PITPNC1, TSPAN13, FTH1, PIKFYVE, ANTXR1, GPATCH1, GSN, KNG1, RIN3,
CFAP100, TCAF2C, DHRS2, NQO1, TCAF2, BCL2L13, RAMACL, ENSA, SORBS2, INIP, VN1R17P, MBD4, PLA2G4A, GGH, PLCH1, L1CAM, H2AC18, TFPI, KDM4B, NDRG1, KHNYN, G3BP2, HIF1A, CADM4, SPTAN1,
ACYP1, GLUL, AP1B1, DNASE2, TANGO6, CERS5, REEP3, TRAM1, ANXA7, KYAT1, FAS, ABCA3, NRDE2, TMED1, SNRPB2, CBFA2T2, SHISA2, SNX1, FAM168A, CYBC1, DIP2C, JPT1, FOXA2, ZNF691, NOD1,
CTBS, HLA-DRB3, SDC4, ACYP2, TFG, EIF4G1, MANBA, HMGN2, PROCR, VKORC1, ZMYM1, EVI5L, RMDN3, RABL3, PLIN3, SLC30A5, SCARB2, ASAP1, TAF8, MLX, NBDY, CROCC, DSG2, CEP135, KRT8,
VIPR1, PLG, MFSD12, H2AC8, TNIK, ELL2, HLA-DRA, VN1R5, IGF1R, EIF4H, NCF2, CEP152, SIAE, BNIP3, HLA-DRB1, SPTBN1, APOD, RAB5IF, MYBL1, GFM2, BCAP31, UPRT, LMBR1, GPR158, LMNA,
SDC2, AMOT, GM2A, BAIAP2L2, TMEM9B, ARFGEF3, CDV3, F2, NIN, CD74, ZCCHC4, RRAS2, H2AC19, KIF2B, LGALS3, CAVIN1, PCLO, UNC119B, EIF2B4, NFATC2, GC, HTRA1, PCYOX1, PEF1, PTGR2,
ZC3HAV1L, LRRFIP1, CD59, B3GAT3, PREX1, CHCHD10, IST1, AHSG, LIPA, SSBP4, PDIA4, MTERF3, GAA, RPS6KB1, SAP30L, SEL1L, SSBP2, TMEM68, KDM4C, E2F4, CDC42SE2, TMEM179B, PIAS1, RAB43, CCNL1,
GPNMB, ALB, IFI30, PNPLA2, HSPH1, FAM241A, SS18L1, HLA-DRB4, CLOCK, CRYAB, CZIB, TYR, HNRNPD, HYOU1, ARSA, LTF, ZFAT, FHIT, SPP1, CTSB, DPP7, RAMAC, ATP6AP1, KIAA0513, FCF1,
MIS18A, IRGQ, CLTB, SERPINE2, A1BG, ITIH4, CAVIN3, SYNM, VWA5A, GNS, KAT2B, MT-ATP6, BTBD10, SZRD1, POMK, IGF2BP1, USP3, BCL6, FLNB, NOC4L, ZCCHC14, GGA3, STON2, IDS, PLIN2,
BRPF1, LGMN, CYCS, AFP, RALY, ALKBH6, SLC5A4, PRCP, H2AC4, VGF, TADA1, ING1, SYP, MST1R, TMEM205, SLC43A1, HLA-DRB5, BCAM, TEKT4, TBC1D8, GLS, AGRN, CLTA

Study: PMC7668614
